Gene set: USP46
Species: Homo sapiens
Database: Enrichr library BioPlex 2017
Set type: proteins that physically interact with the named protein or belong to its complex
Resource: http://bioplex.hms.harvard.edu/

Genes (17):
- WDR48 (WD repeat domain 48)
- THUMPD3 (THUMP domain 3 tRNA guanosine methyltransferase)
- WDR20 (WD repeat domain 20)
- ACTB (actin beta)
- CHRM3 (cholinergic receptor muscarinic 3)
- SNX6 (sorting nexin 6)
- RNF19B (ring finger protein 19B)
- PHLPP1 (PH domain and leucine rich repeat protein phosphatase 1)
- IFI30 (IFI30 lysosomal thiol reductase)
- RAD51AP1 (RAD51 associated protein 1)
- DMWD (DM1 locus, WD repeat containing)
- GORASP1 (golgi reassembly stacking protein 1)
- SNX2 (sorting nexin 2)
- HSPA8 (heat shock protein family A (Hsp70) member 8)
- PHLPP2 (PH domain and leucine rich repeat protein phosphatase 2)
- IGFBP1 (insulin like growth factor binding protein 1)
- TSPYL6 (TSPY like 6)
